Structure: fin fold actinotrichium
Species: Danio rerio
Database: Alliance of Genome Resources curated wild-type expression
Description: Portion of tissue which is a slender, horny, flexible, unsegmented fibril, which strengthens the embryonic fin fold. Actinotrichia are translucent, exhibit birefringence (double refraction) and are composed of the scleroprotein elastoidine.
Identifier: ZFA:0000089
Synonyms: fin fold actinotrichia; median fin fold actinotrichium
Parent terms: is a actinotrichium; part of median fin fold
Aspect: zebrafish anatomy

Genes expressed here (1):
- plod2 (procollagen-lysine, 2-oxoglutarate 5-dioxygenase 2): (Hatching:Long-pec, RNA in situ) PMID:17056240
